# sphingolipid catabolic process (GO:0030149)

Organism: Drosophila melanogaster
Source: FlyEnrichr library GO Biological Process GeneRIF Predicted zscore
Set type: genes predicted for the term from their co-expression with genes already linked to it

Genes (45):
ACC, Ace, Acsl, Actbeta, Amph, anchor, Apoltp, Blimp-1, bun, Cds, CLIP-190, speck, Dif, dlg1, drpr, dsb, eas, foxo, futsch, Gk1, gzl, Lpin, LpR1, lqf, mino,
mxt, nec, Nep4, Nf1, norpA, Oda, Pde6, PGRP-LC, Pkn, Plc21C, rdgB, Rim2, rut, Shal, SLC22A, stmA, unc-104, Wdr62, whd, wit
